Gene list: Autistic Disorder
Species: Homo sapiens
Database: Enrichr library PhenGenI Association 2021
Set type: genes mapped to variants associated with a trait
Resource: https://www.ncbi.nlm.nih.gov/gap/phegeni

Genes (505):
PAG1, OTOR, PNPLA7, BTBD2, TOMM22P6, MIR7151, RNU6-21P, C1orf94, RPS11P1, SLC22A23, SLC8A1, MTND5P15, ARL2BPP5, TAS2R1, NDUFA5P6, DICER1, MSRB3, RPL35P7, MAST4, SDC3, SREK1, ADCY8, RPL15P2, MYH11, RNA5SP173,
SETD7, ZSCAN12, UGDH, EZHIP, ADAP1, HAVCR1P2, MTF2, BAZ1A, CTNNA2, KANK1, MIR4472-2, LINC01010, RPL11P2, ZDHHC22, LINC01107, OR10J5, DMRT3, SLC9A4, HIC2, SCGB2B2, FDX1, VWA8, UGT1A9, WDFY3, RRM2P4,
ELAC2, LRRC4C, MAGI2, EFR3A, CDH10, MIR6124, SNX24, SNX2, PROK2, TOR1AIP1, ROBO1, SCGB2B3P, DCAF4L2, ERC2, MTCH1, ENGASE, BATF3, ANO1, SLC9A2, LINC00640, RBMXP2, THBS1, MRGPRX1, LINC01581, RPS15AP34,
LSM1P1, CUX2P1, PARD3B, ERBB4, LLGL1, ZMIZ1, LOC101928894, ELF2P4, LINC00347, PKD1L2, FABP5P10, CAPN13, TMEM121B, NEDD4, IL2RA, RYBP, ZNF302, RPL23AP38, PPIAP14, KRT83, ISCA1P6, RPS2P38, PXDC1, PIRAT1, FAT4,
RPS28P8, ZNF827, MIR620, FBLN7, POGLUT1, SLC6A15, DENND3, RPS26P33, SLC39A11, RPL6P25, SLC25A37, TCF4, EPS8L3, KRT18P36, RPL9P20, RPL7AP47, LINC01619, LINC00944, SPTB, RNA5SP89, RPL24P7, NT5C3AP1, RNU7-53P, GABRG3, GNG5P5,
RAB33B, SLC44A3-AS1, LINC03042, RIOK3P1, BAZ2B, GDA, UGT1A10, LHX2, RPL32P14, NDUFA11, AKR1C4, CSF1, MIR552, RASAL1, TPSP1, LOXHD1, FAM163A, ESCO1, FDPSP1, NPAS3, MIR548AD, ARHGEF28, PGDP2, TRAM1L1, ADAM7,
TAF1C, NLN, GBGT1, SNAI2, AK7, FAM204DP, TMX1, LINC01531, COL27A1, PANX1, RPLP1, RANBP3, SLC1A2, KIAA1549, STAT2, NSG2, SUPT3H, PLB1, UGT1A7, OR10J4, ZNF181, GPM6A, NEFM, RNU7-65P, CHRNA7,
LOC101927369, HSPE1P16, SORCS3, MICAL2, SYBU, TNFAIP6, CYP4F10P, MIR4669, DNAAF1, CCDC7, PRDX4P2, UBE2E1, UGT1A8, SLC4A1APP1, CAPSL, MIR4432, RPL7AP28, ACOX3, SALL4P5, CNTN6, RELA, LOC101928890, SLC1A3, MIR1207, SLC25A21,
FAT1P1, NYAP2, LINC01029, SPDYA, MYRFL, RPL5P26, LDLRAD3, SNX10, FAM184A, SALL3, SNORA66, RPS6P4, CRYBG1, HNRNPKP3, MRPL57P6, GAPDHP71, TRQ-TTG9-1, RPL34P22, GSG1L, INSYN2B, FAM20C, TIPARP, TAFA5, LINC00290, RNFT2,
MAP3K13, CNTNAP2, ASS1P11, RAI14, NPTX2, BCAS2, RND3, CACNG3, HTR2A-AS1, TWIST2, ENAH, ENC1, LINC00886, RNU1-15P, NRXN1, COL8A1, RASSF5, C1QTNF3, RBMXP1, PCSK1, BNIP3P1, RPS10P14, HMGB1P41, SQOR, ANKS1B,
CSMD1, JKAMPP1, NRG1, RNF5P1, ATP9B, LOC101928663, CNOT7P2, NRAS, MAPRE1P2, PCDH7, CPT1A, KRT8P1, TP63, TPT1P3, ESR1, POLQ, SLC28A1, GDNF-AS1, ADGRB3, INPP5A, RPL7P9, CENPC, LRRN3, COL5A1, CNOT2,
NUDT10, STAC, CAST, CSDE1, ADGRE1, CA6, TRAPPC2P2, SNX13, HMGN2P17, SFTA1P, TSPAN18, TNFRSF11A, SLC10A7, FERD3L, SLC4A4, FLJ31662, GAPDHP21, PPP2R5C, LBH, COL26A1, PRR15, ZSWIM5P3, TBCCD1, NEK6, RNA5SP459,
RPL37AP9, SYNE2, UBE2NL, LINC01539, TYRP1, OR1D2, LINC00310, ADAM20P2, LINC01209, LOC101928877, MIR5689, FAM32EP, VANGL1, CHCHD2P4, AKAIN1, ATXN7L1, EIF2S2P5, UBE2I, SRP9, KCNE2, RANP4, RPL9P23, NRP1, BMP5, RANP7,
RNA5SP347, ABCC8, JRKL-AS1, LINC01242, DPP6, RASSF2, GUCY1B2, LINC00676, TPRG1-AS2, EPHA4, EFNB2, CDC42EP3, SNORD123, LOC642484, ARGFXP1, LINC00926, ACOXL, MACROD2-AS1, WDR43, SHQ1, GRIK4, ALPK3, RPL23AP33, MIR378C, KAT2B,
PTPN5, IMMP2L, RYR3, RPL19P1, CLEC14A, HAT1, PARVA, STIM2, AADACL2-AS1, GPC5, RASSF8, GPR141, AMPD1, ENTPD4, TPSP2, LINC00645, DOCK2, MRPL48P1, DMRT2, OR1D5, RPSAP35, NDRG2, CDH9, NALF1, RBM43,
RNF7, TIPARP-AS1, GABRG2, LINC00877, NRCAM, AKR1B10P1, MIR4642, ANKRD52, SORL1, TMSB4XP3, EVA1C, RNA5SP94, RNY5P4, SLC24A3, SOX5P1, PPIAP24, MSC, PKMP1, XXYLT1, ZWINT, AK3, GLRX3, GAPDHP56, LOC102724363, DISC1,
PPIC, ARL2BPP4, MIR1538, VWA8-AS1, MIR4439, STXBP5L, UGT1A6, HMGB1P15, ZNF968P, STAC2, DNAH9, BIK, COX19, METTL15P1, LINC02915, GEMIN8P1, RPL10P13, CYB5B, RNF121, SSR3, CLK2, ANKRD50, MICU3, NDUFS5P2, FAM241B,
JCAD, PGBD3P3, RBMX, PTPRJ, MACROD2, PRAMEF12, PLEKHA3, KAT5, DCN, CYP4F3, RPL36AP21, UBE2WP1, IRX1, PPDPFL, ACSF2, HTRA3, RNASE13, POLR1F, LINC01020, IL7R, TOR1AIP2, TRH-GTG1-9, AKR1C7P, KRT18P66, LUZP2,
CS, HS3ST3A1, OR10A4, NEDD1, RPL37P6, RPL31P42, HNRNPA3P11, TSNAX-DISC1, TMEM132B, KIAA0087, CASC9, ANXA1, TPPP2, BPNT2, DNER, MIR100HG, HNRNPA1P57, GRIP1, PLA2G4A, LCLAT1, RIMBP2, C16orf82, CNTLN, UBE2E2, PKHD1,
PRKN, ZBED3-AS1, MYO16-AS1, MRPL51P1, STPG2, RNF4, BIN2P2, AHR, SLC25A5P2, METAP1D, RPL18P6, ZFYVE1, DDX47, ZKSCAN3, CSNK1G2, SV2C, NMI, MIR4268, LINC01422, PCSK2, PVT1, MSNP1, ST6GALNAC3, B3GALT1, TRIM33,
EBF4, ZNF599, CCNG1, RNA5SP103, RPL23AP39
